protoheme IX farnesyltransferase activity
Schizosaccharomyces pombe, Gene Ontology annotations

Catalysis of the reaction: protoheme IX + (2E,6E)-farnesyl diphosphate + H2O = heme O + diphosphate.

Identifier: GO:0008495
Synonyms: haem O synthase activity; heme A:farnesyltransferase activity; heme O synthase activity; protohaem IX farnesyltransferase activity
Parent terms: is a prenyltransferase activity
Aspect: molecular function
Evidence codes: IBA biological aspect of ancestor; IEA electronic annotation

Genes annotated directly (1):
- cox10 (protoheme IX farnesyltransferase): enables, IEA; IBA
